Organism: Homo sapiens
Source: Enrichr library Rummagene signatures
Set type: gene sets mined from supplementary tables of open-access papers
Resource: https://rummagene.com/

Labelled down (14):
ALDOA ANXA2 ANXA2P2 ERP29 GCHFR LDHA P4HA1 PGAM1 PGAM4 PGK1 PGM3 PRDX6 SPAG1 TYRP1

Set: PMC7493625-Table 1.DOCX-0-Down-represented After CA IX Silencing 3
Study: PMC7493625
